Gene list: Human rhinovirus A44 1D (VP1)
Species: Homo sapiens
Database: Enrichr library Virus-Host PPI P-HIPSTer 2020
Set type: human proteins that interact, or are predicted to interact, with a virus or viral protein
Resource: http://phipster.org/

Genes (34):
CDK2, STAT3, APP, EZR, TRIB3, FN1, SFN, YWHAB, BAG3, UBD, CSNK2A1, UBC, SRC, VARS1, GRB2, YWHAZ, EP300, YWHAG, ATM, PFAS, GSK3B, ICAM1, SUMO2, VCAM1, YWHAH,
YWHAE, STAT1, SRPK2, LILRB1, CD8A, YWHAQ, CD55, NPM1, BRCA1
